positive regulation of G1/S transition of mitotic cell cycle
Caenorhabditis elegans, Gene Ontology annotations

Any signaling pathway that increases or activates a cell cycle cyclin-dependent protein kinase to modulate the switch from G1 phase to S phase of the mitotic cell cycle.

Identifier: GO:1900087
Synonyms: up regulation of G1/S transition of mitotic cell cycle; up-regulation of G1/S transition of mitotic cell cycle; upregulation of G1/S transition of mitotic cell cycle
Parent terms: is a positive regulation of mitotic cell cycle phase transition; is a positive regulation of cell cycle G1/S phase transition; is a regulation of G1/S transition of mitotic cell cycle
Regulates: positively regulates G1/S transition of mitotic cell cycle
Aspect: biological process
Evidence codes: IBA biological aspect of ancestor; IMP mutant phenotype

Genes annotated directly (4):
- cdk-2 (Cyclin-dependent kinase 2;cyclin-dependent kinase): involved in, IMP (occurs in Z1.ap; occurs in Z4.pa) PMID:17476329
- cdk-4 (Cyclin-dependent kinase 4 homolog): involved in, IMP PMID:10518501
- cyd-1 (G1/S-specific cyclin-D): involved in, IBA
- cye-1 (G1/S-specific cyclin-E): involved in, IMP (occurs in distal tip cell; occurs in Z1.ap; occurs in Z4.pa) PMID:17476329; IBA
